Organism: Homo sapiens
Source: miEAA, miRPathDB GO Biological process mature

microRNAs (5):
- hsa-miR-205-5p
- hsa-miR-155-5p
- hsa-miR-21-5p
- hsa-miR-103a-3p
- hsa-miR-15b-5p

microRNA set: phospholipid dephosphorylation
